# Endothelial cell, Endoderm

Organism: Mus musculus
Source: CellMarker 2.0
Tissue: Endoderm
Condition: normal

Marker genes (2):
- Icam2 (intercellular adhesion molecule 2): experiment (PMID 33106598)
- Sox7 (SRY (sex determining region Y)-box 7): experiment (PMID 33106598)

Cell Ontology: CL:0000115
Papers: Single-cell patterning and axis characterization in the murine and human definitive endoderm. Cell research 2020 (PMID 33106598)
